Organism: Homo sapiens
Source: miEAA, miRBase Cluster precursor

microRNAs (3):
hsa-mir-1245a, hsa-mir-1245b, hsa-mir-3606

microRNA set: chr2 188978092 188995692
